# ANTINEOPLASTIC AGENT

Organism: Homo sapiens
Source: Harmonizome dataset DGIdb Drug Targets 2026
Set type: drug
Association: protein-drug associations by data aggregation and curation
Measurement: association by data aggregation

A substance that inhibits or prevents the proliferation of neoplasms. (Chemical Entities of Biological Interest Ontology, CHEBI_35610)

Genes (14):
- GRB2 (growth factor receptor bound protein 2)
- EPHA8 (EPH receptor A8)
- HSPB2 (heat shock protein family B (small) member 2)
- UGT1A10 (UDP glucuronosyltransferase family 1 member A10)
- UGT1A4 (UDP glucuronosyltransferase family 1 member A4)
- FASN (fatty acid synthase)
- TGM2 (transglutaminase 2)
- HSPA4 (heat shock protein family A (Hsp70) member 4)
- PRL (prolactin)
- CDK4 (cyclin dependent kinase 4)
- HRAS (HRas proto-oncogene, GTPase)
- NTRK1 (neurotrophic receptor tyrosine kinase 1)
- PTEN (phosphatase and tensin homolog)
- ERBB2 (erb-b2 receptor tyrosine kinase 2)

Link: https://dgidb.org/results?searchType=drug&searchTerms=ANTINEOPLASTIC AGENT
